# regulation of endodermal cell differentiation

Organism: Danio rerio
Source: Gene Ontology annotations
Aspect: biological process
Evidence codes: IMP mutant phenotype

Any process that modulates the frequency, rate or extent of endodermal cell differentiation.

Genes annotated directly (1):
- osr1 (odd-skipped related transcription factor 1): acts upstream of or within, IMP PMID:25233796

Further genes annotated to more specific terms (9):
- dcaf1 (ddb1 and cul4 associated factor 1)
- fgf17 (fibroblast growth factor 17)
- fgf8a (fibroblast growth factor 8a)
- fgf8b (fibroblast growth factor 8b)
- fgfr1a (fibroblast growth factor receptor 1a)
- nog1 (noggin 1)
- notch1a (notch receptor 1a)
- pou5f3 (POU domain, class 5, transcription factor 3)
- tbxta (T-box transcription factor Ta)

Identifier: GO:1903224
Synonyms: regulation of endoderm cell differentiation
Parent terms: is a regulation of cell differentiation
Regulates: regulates endodermal cell differentiation
Child terms with annotated genes: regulation of endodermal cell fate specification (8); negative regulation of endodermal cell differentiation (6)
